microRNA set: UGGGGGU
Species: Homo sapiens
Database: miEAA, miRBase Seed family mature

microRNAs (2):
- hsa-miR-6751-5p
- hsa-miR-6803-5p
